Organism: Homo sapiens
Source: Enrichr library Orphanet Augmented 2021
Set type: genes associated with a disease
Resource: http://www.orphadata.org/

Genes (100):
- ST8SIA5 (ST8 alpha-N-acetyl-neuraminide alpha-2,8-sialyltransferase 5)
- GPR37L1 (G protein-coupled receptor 37 like 1)
- SPARCL1 (SPARC like 1)
- CLVS2 (clavesin 2)
- ADCYAP1R1 (ADCYAP receptor type I)
- ADGRB3 (adhesion G protein-coupled receptor B3)
- MOG (myelin oligodendrocyte glycoprotein)
- IGSF11 (immunoglobulin superfamily member 11)
- RBFOX1 (RNA binding fox-1 homolog 1)
- GABRG1 (gamma-aminobutyric acid type A receptor subunit gamma1)
- ATP1A2 (ATPase Na+/K+ transporting subunit alpha 2)
- OPALIN (oligodendrocytic myelin paranodal and inner loop protein)
- ELAVL3 (ELAV like RNA binding protein 3)
- SCN2B (sodium voltage-gated channel beta subunit 2)
- PIRT (phosphoinositide interacting regulator of transient receptor potential channels)
- OPCML (opioid binding protein/cell adhesion molecule like)
- SOX10 (SRY-box transcription factor 10)
- DLGAP1 (DLG associated protein 1)
- CHL1 (cell adhesion molecule L1 like)
- GPM6A (glycoprotein M6A)
- GRM3 (glutamate metabotropic receptor 3)
- NTSR2 (neurotensin receptor 2)
- LRRTM3 (leucine rich repeat transmembrane neuronal 3)
- LHFPL3 (LHFPL tetraspan subfamily member 3)
- MMD2 (monocyte to macrophage differentiation associated 2)
- PTPRZ1 (protein tyrosine phosphatase receptor type Z1)
- NRXN1 (neurexin 1)
- SLC24A2 (solute carrier family 24 member 2)
- ATP1B2 (ATPase Na+/K+ transporting subunit beta 2)
- FAM107A (family with sequence similarity 107 member A)
- SLC1A2 (solute carrier family 1 member 2)
- S100B (S100 calcium binding protein B)
- CNTNAP4 (contactin associated protein family member 4)
- NSG2 (neuronal vesicle trafficking associated 2)
- SLC39A12 (solute carrier family 39 member 12)
- KCNA2 (potassium voltage-gated channel subfamily A member 2)
- DPP6 (dipeptidyl peptidase like 6)
- TTYH1 (tweety family member 1)
- NXPH1 (neurexophilin 1)
- MOBP (myelin associated oligodendrocyte basic protein)
- LSAMP (limbic system associated membrane protein)
- PLP1 (proteolipid protein 1)
- DIPK1C (divergent protein kinase domain 1C)
- ADCY2 (adenylate cyclase 2)
- GABRA1 (gamma-aminobutyric acid type A receptor subunit alpha1)
- AMER2 (APC membrane recruitment protein 2)
- TCEAL6 (transcription elongation factor A like 6)
- SCRG1 (stimulator of chondrogenesis 1)
- HTR5A (5-hydroxytryptamine receptor 5A)
- GRIA4 (glutamate ionotropic receptor AMPA type subunit 4)
- SCN1A (sodium voltage-gated channel alpha subunit 1)
- MIR9-1HG (MIR9-1 host gene)
- NPAS3 (neuronal PAS domain protein 3)
- RFX4 (regulatory factor X4)
- KCNJ9 (potassium inwardly rectifying channel subfamily J member 9)
- MT3 (metallothionein 3)
- CADM2 (cell adhesion molecule 2)
- AKAP6 (A-kinase anchoring protein 6)
- GFAP (glial fibrillary acidic protein)
- FABP7 (fatty acid binding protein 7)
- RFTN2 (raftlin family member 2)
- RIT2 (Ras like without CAAX 2)
- GRIA2 (glutamate ionotropic receptor AMPA type subunit 2)
- SLC6A1 (solute carrier family 6 member 1)
- DGKB (diacylglycerol kinase beta)
- SLITRK2 (SLIT and NTRK like family member 2)
- CA10 (carbonic anhydrase 10 (inactive))
- MAGEE2 (MAGE family member E2)
- SNTG1 (syntrophin gamma 1)
- ADGRA1 (adhesion G protein-coupled receptor A1)
- FRRS1L (ferric chelate reductase 1 like)
- CAMK2A (calcium/calmodulin dependent protein kinase II alpha)
- AQP4 (aquaporin 4)
- ATP2B2 (ATPase plasma membrane Ca2+ transporting 2)
- HEPN1 (hepatocellular carcinoma, down-regulated 1)
- ANKS1B (ankyrin repeat and sterile alpha motif domain containing 1B)
- LRRTM2 (leucine rich repeat transmembrane neuronal 2)
- VSTM2B (V-set and transmembrane domain containing 2B)
- C3orf70 (chromosome 3 open reading frame 70)
- TRPM3 (transient receptor potential cation channel subfamily M member 3)
- LGI1 (leucine rich glioma inactivated 1)
- FAM181B (family with sequence similarity 181 member B)
- CNTN2 (contactin 2)
- SEPTIN4 (septin 4)
- KCNJ10 (potassium inwardly rectifying channel subfamily J member 10)
- LRRC3B (leucine rich repeat containing 3B)
- MAGI2 (membrane associated guanylate kinase, WW and PDZ domain containing 2)
- TMEM235 (transmembrane protein 235)
- GRIA1 (glutamate ionotropic receptor AMPA type subunit 1)
- SYNPR (synaptoporin)
- SLCO1C1 (solute carrier organic anion transporter family member 1C1)
- GRIN2B (glutamate ionotropic receptor NMDA type subunit 2B)
- NCAN (neurocan)
- GRM5 (glutamate metabotropic receptor 5)
- TNR (tenascin R)
- NTRK3 (neurotrophic receptor tyrosine kinase 3)
- CPNE6 (copine 6)
- GPM6B (glycoprotein M6B)
- PMP2 (peripheral myelin protein 2)
- STMN4 (stathmin 4)

Gene set: PMP2-related Charcot-Marie-Tooth disease type 1 ORPHA:476394
